GOBP_NEGATIVE_REGULATION_OF_PLATELET_DERIVED_GROWTH_FACTOR_RECEPTOR_SIGNALING_PATHWAY
Mus musculus, MSigDB 2026.2.Mm, GO biological process

negative regulation of platelet-derived growth factor receptor signaling pathway

Exact source: GO:0010642

Members (15):
Adipoq, Apod, Apoe, Glrx, Hgs, Inppl1, Lrp1, Myocd, Ndrg4, Nherf1, Phf14, Ptgir, Ptpn2, Ptprj, Snca
